Structure: pioneer neuron
Species: Drosophila melanogaster
Database: Alliance of Genome Resources curated wild-type expression
Description: Neuron that establishes an axonal pathway during development and target, which is then followed by other neurons.
Identifier: FBbt:00005128
Parent terms: is a neuron
Child terms with annotated genes: SP1 neuron (6); optic lobe pioneer neuron (1)

Genes expressed here (1):
- ct (cut): (third instar larval stage, immunohistochemistry) PMID:8330519; (prepupal stage P3, immunohistochemistry) PMID:8330519

Further genes annotated to more specific terms (7):
- so (sine oculis)
- Trhn (Tryptophan hydroxylase neuronal)
- cno (canoe)
- Fas2 (Fasciclin 2)
- dimm (dimmed)
- futsch (futsch)
- Phm (Peptidylglycine-alpha-hydroxylating monooxygenase)
